Organism: Homo sapiens
Source: Enrichr library GO Biological Process 2026
Set type: genes annotated to a Gene Ontology biological process
Resource: http://www.geneontology.org/

Genes (13):
- EPHB2 (EPH receptor B2)
- FOLH1 (folate hydrolase 1)
- ADRB2 (adrenoceptor beta 2)
- CX3CL1 (C-X3-C motif chemokine ligand 1)
- PRNP (prion protein (Kanno blood group))
- FRRS1L (ferric chelate reductase 1 like)
- SHANK3 (SH3 and multiple ankyrin repeat domains 3)
- IFNG (interferon gamma)
- NLGN3 (neuroligin 3)
- CCR2 (C-C motif chemokine receptor 2)
- NECAB2 (N-terminal EF-hand calcium binding protein 2)
- CCL2 (C-C motif chemokine ligand 2)
- FYN (FYN proto-oncogene, Src family tyrosine kinase)

Gene list: Regulation of Glutamate Receptor Signaling Pathway (GO:1900449)
